Gene list: abnormal biliary tract morphology
Species: Homo sapiens
Database: Harmonizome dataset HPO Gene-Disease Associations
Description: A structural abnormality of the biliary tree. (Human Phenotype Ontology, HP_0012440)
Link: http://compbio.charite.de/hpoweb/showterm?id=HP:0012440
Set type: phenotype
Association: gene-phenotype associations by mapping disease genes to disease phenotypes
Measurement: association by data aggregation

Genes (26):
NPHP3 PEX1 BMPR1A ATP8B1 MSH2 PEX5 UTP4 MLH1 PIK3CA MLH3 ABCD3 STK11 LBR MSH6 ERCC4 LRRFIP2 EPCAM GATA6 JAG1 RFX6 PMS2 PTPN3 KRAS CFTR TGFBR2
PMS1
